Organism: Homo sapiens
Source: Rat Genome Database disease ontology annotations
Evidence codes: IAGP association of genotype and phenotype

Genes annotated directly (2):
- NALCN (sodium leak channel, non-selective): IAGP from ClinVar PMID:25741868
- UNC80 (unc-80 subunit of NALCN channel complex): IAGP from ClinVar PMID:24033266

Further genes annotated to more specific terms (1):
TBCK

Disease: Infantile Hypotonia with Psychomotor Retardation and Characteristic Facies
Identifier: DOID:9006603
Parent terms: is a Infantile Hypotonia with Psychomotor Retardation; is a Facies
Child terms with annotated genes: infantile hypotonia with psychomotor retardation and characteristic facies-3 (1); Infantile Hypotonia with Psychomotor Retardation and Characteristic Facies 2 (1); Infantile Hypotonia with Psychomotor Retardation and Characteristic Facies 1 (2)
